Organism: Homo sapiens
Source: CellMarker 2.0
Tissue: Thymus
Condition: normal

Marker genes (3):
- CD44 (CD44 molecule (IN blood group)): review (PMID 34160330)
- CD69 (CD69 molecule): review (PMID 34160330)
- IL2RA (interleukin 2 receptor subunit alpha): reported as CD25; review (PMID 34160330)

Cell type: Activated T cell, Thymus
Cell Ontology: CL:0000084
Papers: T Cells: A Growing Universe of Roles in Neurodegenerative Diseases. The Neuroscientist : a review journal bringing neurobiology, neurology and 2021 (PMID 34160330)
